Organism: Rattus norvegicus
Source: miEAA, miRWalk GO mature

microRNAs (9):
rno-miR-190a-5p, rno-miR-18a-5p, rno-miR-9a-5p, rno-miR-145-5p, rno-miR-124-3p, rno-miR-338-3p, rno-miR-383-5p, rno-miR-30c-5p, rno-miR-30a-5p

microRNA set: GO0003713 transcription coactivator activity
